constitutive protein ectodomain proteolysis
Sus scrofa, Gene Ontology annotations

The proteolytic cleavage of transmembrane proteins and release of their ectodomain that occurs constantly, regardless of environmental conditions or demands.

Identifier: GO:0051089
Parent terms: is a membrane protein ectodomain proteolysis
Aspect: biological process
Evidence codes: IEA electronic annotation

Genes annotated directly (1):
- ADAM10 (ADAM metallopeptidase domain 10): involved in, IEA
